# sensitive to UV during mitotic G1 phase

Organism: Schizosaccharomyces pombe
Source: PomBase single-locus phenotype annotations

A cell phenotype observed in the vegetative growth phase of the life cycle in which cells show increased sensitivity to ultraviolet light during G1 phase of the mitotic cell cycle.

Genes whose perturbation gives this phenotype (2):
- gcn2 (eIF2 alpha kinase Gcn2): gcn2delta (deletion, cell growth assay) PMID:17369398
- hpz1 (zf-PARP type zinc finger protein Hpz1, implicated in DNA repair): hpz1delta (deletion, cell growth assay) PMID:22970243

Identifier: FYPO:0003491
Synonyms: decreased growth during cellular response to UV during mitotic G1 phase; decreased vegetative cell population growth during cellular response to UV during mitotic G1 phase; hypersensitive to UV during mitotic G1 phase; increased sensitivity to UV irradiation during mitotic G1 phase; sensitive to ultraviolet light during mitotic G1 phase; sensitive to UV during G1 phase during vegetative growth
Parent terms: is a sensitive to UV during vegetative growth
